Organism: Rattus norvegicus
Source: Rat Genome Database disease ontology annotations
Evidence codes: ISO sequence orthology

Genes annotated directly (7):
- Csf3 (colony stimulating factor 3): ISO from CTD PMID:20026017
- Dapk1 (death associated protein kinase 1): ISO from CTD PMID:19874806
- Gmps (guanosine monophosphate synthase): ISO PMID:11110714
- Gstm1 (glutathione S-transferase mu 1): ISO from CTD PMID:16703596
- Pml (PML nuclear body scaffold): ISO from CTD PMID:19884644
- Rad9a (RAD9 checkpoint clamp component A): ISO from CTD PMID:21991345
- Rara (retinoic acid receptor, alpha): ISO from CTD PMID:19884644

Disease: Neoplasms, Second Primary
Abnormal growths of tissue that follow a previous neoplasm but are not metastases of the latter. The second neoplasm may have the same or different histological type and can occur in the same or different organs as the previous neoplasm but in all cases arises from an independent oncogenic event. The development of the second neoplasm may or may not be related to the treatment for the previous neoplasm since genetic risk or predisposing factors may actually be the cause.
Identifier: DOID:9005715
Synonyms: Metachronous Neoplasm; Metachronous Neoplasms; Metachronous Second Primary Neoplasms; Second Cancer; Second Cancers; Second Malignancy
Parent terms: is a disease of cellular proliferation
